Organism: Mus musculus
Source: Enrichr library Allen Brain Atlas
Set type: genes expressed above or below the brain average in a brain structure
Resource: http://www.brain-map.org/

Up-regulated or higher (301):
Abca1, Abca6, Abca9, Abcc10, Ccr9, Adam19, Adamts14, Agtr2, Ankrd16, Ankrd35, Ankrd9, Ano4, Ano6, Anxa4, Anxa9, Apobr, Asb17, Atg5, Atp5mf, Atp6v1g1, Bcas1, Bcl2, Bltp3a, C11ORF52, C15ORF52,
C16ORF72, C17ORF62, C17ORF99, C1ORF116, C1ORF158, C20ORF195, C2cd2, C3ORF33, Calcb, Capn1, Capn2, Cast, Ccdc154, Ccdc158, Ccdc70, Ccr3, Ccr5, Ccr7, Cd151, Cd55, Cd72, Cda, Cdhr5, Cdx4, Cfl2,
Chodl, Cidec, Cisd3, Clec4n, Cmc1, Coasy, Coq10a, Cpne3, Cpvl, Crygs, Cst8, Cthrc1, Dcaf5, Ddx47, Dffa, Dhrs1, Dmp1, Dmrt3, Dqx1, Dusp22, Eci2, Edil3, Eif1ad, EIF2S3, Elavl1,
Entpd3, Epc2, Esrp2, Evpl, Fam120b, Fam13c, Fam8a1, Fbln7, Fbxl18, Fbxo24, Fbxw10, Fchsd2, Fermt3, Fgf23, Fhip2a, FLJ22184, Foxa2, Gal3st1, Ganc, Gem, Gemin7, Gigyf2, Gimap1-gimap5, Glyat, Golph3,
Golt1a, Gp1ba, Gsc, Gtse1, Gucy2d, Gsr, H1f6, Hars1, Hccs, Hddc2, Helq, Hibch, Hmcn1, Hmgxb4, Hoxc10, Hspb1, Hspb8, Igsf10, Ikbkg, Il1rl1, Ino80d, Ints9, Irag1, Itga9, Itgbl1,
Itm2a, Itpr2, Itpr3, Jak1, Kcnj14, Kcnrg, Kctd10, Kctd15, Khk, KIAA0020, KIAA1919, Klhl6, Klk14, Layn, Lcorl, Lipa, Lnx1, LOC102723545, Lrrc26, Lrrtm4, Lsg1, M6pr, Mak16, Med21, Med4,
Mep1b, Mipol1, Mknk2, Atr, Mocs3, Mrpl37, Mrpl46, Mrpl47, Mrpl54, Mrps2, Msc, Msh2, Mtap, Mtf2, Mthfd1, Mtm1, Mtor, Mxd3, Nbas, Ncf1, Nectin4, Nherf2, Nhs, Nif3l1, Ninj1,
Nipbl, Nol9, Ostf1, P2ry2, Pacrg, Pafah1b3, Panx1, Pappa, Paqr4, Pard3b, Pars2, Parva, Pcnx3, Pcyt1a, Pde11a, Pdgfd, Pemt, Pfdn2, Pfn3, Phtf1, Pkn3, Plau, Pms2, Polg2, Ppig,
Ppl, Prom2, Psmg1, Rad1, Ramac, Rassf10, Rbak, Recql, Rel, Rgp1, Rhbdd3, Rnaseh2c, Rorc, Rpgrip1l, S100a10, Sarm1, Sat1, Scamp2, Scaper, Scn4a, Scrn2, Sdf2, Sem1, Senp5, SERPINA3,
Serpine1, Sftpc, She, Shisa4, Shisal2b, Slc18a3, Slc25a30, Slc35f2, Slc38a9, Slc44a2, Rft1, Smc1a, Smc6, Smyd4, Snip1, Snrnp25, Spdya, Spem1, Spr, St6galnac1, Stk32a, Stx18, Surf2, Syt3, Tab3,
Taf1a, Tal2, Tars2, Tbc1d5, Tbx15, Me1, Tcf15, Tcf21, Tfeb, Thrsp, Timm8a1, Tinf2, Tmem121, Tmem126b, Tmem185a, Tmem207, Tmem213, Tmem43, Tmem86b, Tmprss12, Tnni1, Top1mt, TPD52L3, Traf3ip3, Trex2,
Triap1, Tsen15, Tsks, Tspan32, TSSK1B, Ttk, Tyw1, Ube2l6, Ufd1, Unc5cl, Upp2, Uros, Uts2, Vamp3, Vsx1, Wdr59, Wdr91, Wnk4, Zc3hc1, Zfp329, Zfp511, Zhx3, Zmym1, ZNF420, ZNF449,
ZNF454

Down-regulated or lower (300):
Acmsd, Actl7b, Actn2, Acvr2a, Adam11, Adam17, Adgrg6, Agr2, Aicda, Alg3, Alg9, Amacr, Ankrd28, Ano2, Arsk, Asb2, B3gat2, Baiap2l2, Bcl9, Bex4, Bnip2, Boll, Bpifa1, Bpifa3, Bpifb2,
Btbd16, C11ORF96, C12ORF56, C12ORF60, C14ORF119, C17ORF104, C1ORF106, C2ORF49, C3ORF52, C8ORF74, Catsperg2, Ccdc180, Ccdc27, Ccdc63, Ccne2, Cd109, Cd300e, Cdc42ep2, Cdc42ep4, Cdc6, Cdh1, Cdk5, Cel, Chml, Chrne,
Cideb, Cimip2b, Clcc1, Cndp1, Cnpy1, Col22a1, Col8a2, Cpne2, Cpne5, Crabp2, Crebzf, Crisp2, Crym, CSHL1, Ctsh, Cul7, Cwc15, Cyb5rl, Cyp17a1, D2hgdh, Dapl1, Ddx3y, Dennd10, Dipk1c, Dnajb13,
Dpy19l2, En2, Eno4, Enpp3, Eps8l3, Epsti1, Ercc6l, Etaa1, Exoc6, Fam81b, Fancb, Fancl, Fbxw4, Fcgr2b, Fgf16, Frmpd2, Gata3, Gemin4, Gpr142, Gpr179, Gpr20, Gpx8, Gstm1, Gtsf1l, Hacd4,
Hoxa6, Hoxb1, Hspa12b, Htr7, Id2, Ifne, Ifrd2, Igfals, Il17f, Iqcf1, Irf7, Itga1, Itgae, Itgam, Jam2, Kcnd3, Kcne5, Kcng3, Kcnk7, KIAA1751, Klf6, Klk4, Krcc1, Krt40, Lamb1,
Las1l, Lcn6, Lefty2, Lhfpl1, Lingo2, LOC100132146, Loxl1, Lrrc3b, Lrrc52, Lrrc8d, Lrrk2, Ltbp1, Lypd6, Lysmd3, Mapk4, Mcm2, Med7, Mei1, Mesp2, Mkrn1, Mtrf1l, Mustn1, Mycbp, Mycbpap, Myh13,
Myl12b, Myl2, Myo15a, Myod1, Myom3, Mzf1, Ncf2, Nfkbil1, Nlrc5, Nlrp12, Npas2, Tec, Nudt6, Nupr1, Odam, Omp, Or10a2, Or13d1, OR1L6, Or2t1, Or4m1, Or51i2, Or56a3, Or5i1, OR5J2,
Or8d4, Osgep, P2rx2, Pabpc5, Pard6g, Pcca, Pcdhac1, Pcdhga7, Pcdhgb2, Pdcd1, Pdia2, Pfn4, Pheta2, Plcb3, Pnrc2, Poglut2, Pou5f1, Ppef1, Prkaa2, Prph2, Prss58, Psmb10, Pth2r, Ptprm, Rad51ap1,
Rad9b, Rassf1, Rbm39, Rbm4b, Rfx6, Rgsl1, Ripor3, Ripply2, Rlbp1, Rpl30, RSPH3, Samd11, Sema6c, Serpinb11, Sh2d1a, Sh3bp2, Sh3yl1, Slc10a1, Slc11a1, Slc13a2, Slc16a7, Slc1a3, Slc25a41, Slc25a47, Slc26a3,
Slc30a1, Slc35f1, Slc35f4, Slc39a6, Slc4a1ap, Slc6a3, SLCO6A1, Slurp1, Smad2, Smagp, Snx4, Spns3, Srd5a2, St6galnac2, Stag3, Steap3, Stra6, Susd5, Syce1, Sycp1, Syt8, Taar9, TAS2R13, Tas2r142-ps5, Tbc1d21,
Tceanc, Tcp11l2, Tent5b, Thsd1, Thsd4, Thumpd1, Tinagl1, Tmem119, Tmem164, Tmem171, Tmem179b, Tmem236, Tmem239, Tmem47, Tmem52, Tmem53, Tnfaip8l1, Tnfrsf8, Tnfsf18, Tom1, Tom1l1, Tpsg1, Trem1, Trib3, TRIM6-TRIM34,
Trp73, Tspan15, Ttll10, Ucp1, Ugt1a1, Ugt2b5, Umod, Unc5d, Uqcrq, Usp50, Vangl1, Vwde, Wfdc5, Wnt6, Xrcc2, Xylt2, Zbtb8a, Zcwpw1, Zfp354a, Zfp428, Zfp667, Zic4, ZNF267, ZNF286A, ZNF616

Set: anterior digastric muscle trigeminal motor cell group
